Organism: Rattus norvegicus
Source: Alliance of Genome Resources disease annotations
Evidence codes: IEA electronic annotation

Associated genes (1):
- Il10rb (interleukin 10 receptor subunit beta): implicated via orthology, IEA based on IL10RB (Hsa)

Disease: inflammatory bowel disease 25
An inflammatory bowel disease characterized by autosomal recessive inheritance that has material basis in homozygous mutation in the IL10RB gene on chromosome 21q22.
Identifier: DOID:0110909
Synonyms: autosomal recessive inflammatory bowel disease 25; early onset autosomal recessive inflammatory bowel disease 25; IBD25
Parent terms: is a inflammatory bowel disease; is a autosomal recessive disease
